GO term: nucleus
Species: Candida parapsilosis CDC317
Database: Gene Ontology annotations
Description: A membrane-bounded organelle of eukaryotic cells in which chromosomes are housed and replicated. In most cells, the nucleus contains all of the cell's chromosomes except the organellar chromosomes, and is the site of RNA synthesis and processing. In some species, or in specialized cell types, RNA metabolism or DNA replication may be absent.
Identifier: GO:0005634
Synonyms: cell nucleus
Parent terms: is a intracellular membrane-bounded organelle
Child terms with annotated genes: nuclear envelope (15); nuclear lumen (89); nuclear inclusion body (15); mitotic nuclear bridge (3); nuclear protein-containing complex (108)
Aspect: cellular component
Evidence codes: IDA direct assay; IEA electronic annotation; ISS sequence or structural similarity

Genes annotated directly (3):
- REP1 (Rep1p): located in, ISS PMID:36723430
- CGA1: located in, ISS PMID:36723430
- MGM101 (Mgm101p): located in, IDA PMID:26743001

Genes annotated directly: located in, IEA (132):
- ACB1 (long-chain fatty acid transporter)
- ACO2 (aconitate hydratase)
- APN2 (DNA-(apurinic or apyrimidinic site) lyase)
- ASH2 (Ash2p)
- BUD31 (U2 snRNP complex subunit)
- CAS1 (ATP-dependent DNA helicase)
- CDC37 (Cdc37p)
- CDC6 (AAA family ATPase)
- CDC68 (chromatin-remodeling protein)
- CPAR2_100170 (DNA primase subunit)
- CPAR2_101090 (uncharacterized protein)
- CPAR2_102650 (uncharacterized protein)
- CPAR2_103760 (serine/threonine protein kinase)
- CPAR2_104350 (U2 snRNP complex subunit)
- CPAR2_106810 (TFIIH complex kinase subunit)
- CPAR2_107040 (proteasome regulatory particle lid subunit)
- CPAR2_107540 (uncharacterized protein)
- CPAR2_200060 (uncharacterized protein)
- CPAR2_200380 (rRNA-processing protein)
- CPAR2_200700 (U2 snRNP complex subunit)
- CPAR2_201100 (uncharacterized protein)
- CPAR2_205410 (origin recognition complex subunit 5)
- CPAR2_206790 (putative ubiquitin-specific protease)
- CPAR2_206860 (chromatin-binding protein)
- CPAR2_209180 (cleavage polyadenylation factor subunit)
- CPAR2_211820 (uncharacterized protein)
- CPAR2_212030 (RNA polymerase specificity factor)
- CPAR2_212240 (uncharacterized protein)
- CPAR2_300380 (DNA-directed RNA polymerase III subunit)
- CPAR2_300400 (5'-(N(7)-methyl 5'-triphosphoguanosine)-(mRNA) diphosphatase)
- CPAR2_300710 (uncharacterized protein)
- CPAR2_301080 (uncharacterized protein)
- CPAR2_302890 (uncharacterized protein)
- CPAR2_303140 (U4/U6-U5 snRNP complex subunit)
- CPAR2_400520 (F-actin-capping protein subunit beta)
- CPAR2_400830 (putative ubiquitin-protein ligase)
- CPAR2_401140 (Smc5-Smc6 complex subunit)
- CPAR2_403050 (ubiquitin-like protein)
- CPAR2_403250 (cleavage/polyadenylation factor CFT1)
- CPAR2_403620 (uncharacterized protein)
- CPAR2_404400 (RNA-binding protein)
- CPAR2_404980 (uncharacterized protein)
- CPAR2_405390 (putative ATP-dependent RNA helicase)
- CPAR2_406030 (uncharacterized protein)
- CPAR2_407450 (ubiquitin-specific protease)
- CPAR2_407680 (protein kinase activating protein)
- CPAR2_407820 (origin recognition complex subunit 2)
- CPAR2_500800 (uncharacterized protein)
- CPAR2_502530 (transcription elongation factor)
- CPAR2_503130 (uncharacterized protein)
- CPAR2_503890 (U2 snRNP complex subunit)
- CPAR2_602050 (pantothenate kinase)
- CPAR2_602290 (uncharacterized protein)
- CPAR2_700330 (ATP-dependent 3'-5' DNA helicase)
- CPAR2_700760 (exosome catalytic subunit)
- CPAR2_704090 (uncharacterized protein)
- CPAR2_800270 (uncharacterized protein)
- CPAR2_801370 (uncharacterized protein)
- CPAR2_801540 (uncharacterized protein)
- CPAR2_802190 (uncharacterized protein)
- CPAR2_803210 (uncharacterized protein)
- CPAR2_803270 (pre-rRNA-processing protein ESF1)
- CPAR2_803660 (uncharacterized protein)
- CPAR2_803900 (uncharacterized protein)
- CPAR2_805660 (uncharacterized protein)
- CPAR2_807090 (phosphopantothenate--cysteine ligase)
- CPAR2_807480 (DNA topoisomerase 3)
- CPAR2_808580 (NEDD8 ligase)
- CSM3 (Csm3p)
- DBF4 (protein serine/threonine kinase activating protein)
- DDC1 (Ddc1p)
- DOA1 (Doa1p)
- EAF3 (Eaf3p)
- EAF7 (Eaf7p)
- ENP2 (ribosome biosynthesis protein)
- ESC4 (Esc4p)
- ESS1 (peptidylprolyl isomerase)
- GLE1 (nucleoporin)
- HAP31 (Hap31p)
- HAP41 (Hap41p)
- HAP42 (Hap42p)
- HAP43 (Hap43p)
- HIR1 (Hir1p)
- HST3 (NAD-dependent histone deacetylase)
- ISW2 (DNA translocase)
- KAR2 (Hsp70 family ATPase)
- KIN2 (serine/threonine protein kinase)
- KIS2 (Kis2p)
- LIG4 (DNA ligase (ATP))
- MET18 (Met18p)
- MMS22 (Mms22p)
- MTW1 (MIND complex subunit)
- NAP1 (histone chaperone)
- NOT5 (CCR4-NOT core subunit)
- NRP1 (Nrp1p)
- OFD1 (oxidative DNA demethylase)
- ORC4 (origin recognition complex subunit 4)
- PAP1 (polynucleotide adenylyltransferase)
- PIF1 (DNA helicase)
- POB3 (FACT complex subunit)
- POL1 (DNA-directed DNA polymerase alpha catalytic subunit)
- POL2 (DNA polymerase epsilon catalytic subunit)
- POL3 (DNA-directed DNA polymerase delta)
- POL5 (DNA-directed DNA polymerase)
- PSF3 (DNA replication protein)
- RAD2 (ssDNA endodeoxyribonuclease)
- RAD23 (Rad23p)
- RAD3 (TFIIH/NER complex ATP-dependent 5'-3' DNA helicase subunit)
- RCK2 (serine/threonine protein kinase)
- RCY1 (Rcy1p)
- RFA2 (Rfa2p)
- RPA135 (DNA-directed RNA polymerase I core subunit)
- RPS23A (40S ribosomal protein uS12)
- RRS1 (Rrs1p)
- SEC14 (phosphatidylinositol/phosphatidylcholine transfer protein)
- SIN3 (transcriptional regulator)
- SLF1 (Slf1p)
- SLU7 (mRNA splicing protein)
- SMC2 (condensin subunit)
- SMC4 (condensin subunit)
- SSA2 (Hsp70 family chaperone)
- SST2 (GTPase-activating protein)
- SUB2 (ATP-dependent RNA helicase)
- TBF1 (Tbf1p)
- TFG1 (transcription factor IIF subunit)
- TOR1 (phosphatidylinositol kinase-related protein kinase)
- TSC2 (Tsc2p)
- TSR1 (Tsr1p)
- TUB4 (gamma-tubulin)
- URE2 (Ure2p)
- YCG1 (condensin subunit)
- YCS4 (condensin subunit)

Further genes annotated to more specific terms (167):
CDC28, PRP45, NUP49, HYS2, CPAR2_209900, CPAR2_805580, CPAR2_106020, CPAR2_207820, MED15, CPAR2_102720, MED17, SEH1, RPD31, MEC3, CPAR2_602120, CPAR2_206400, CPAR2_802090, CPAR2_206710, HTA3, CPAR2_303370, CPAR2_805730, MED8, CPAR2_500570, NSA1, CPAR2_700210,
CPAR2_801000, CPAR2_104410, CPAR2_211300, CPAR2_806460, CAP1, CAC2, CDC5, CDC53, CRM1, HSP60, CPAR2_805690, SOH1, CPAR2_107490, PDS5, CPAR2_214070, UBC4, CPAR2_807940, CPAR2_704240, CPAR2_503495, ISY1, RNA1, TIF34, VPS22, ABD1, CPAR2_406290,
SMX4, CPAR2_302670, CWH43, HHT21, MEX67, MED19, MED18, CPAR2_401770, CPAR2_501670, CPAR2_808600, CPAR2_107390, NUP85, RPP2B, CPAR2_206160, CPAR2_108080, TEN1, CPAR2_206060, MED4, RRP6, CLB2, CPAR2_703120, DNA2, CPAR2_206520, SMT3, CPAR2_502040,
MED11, HSP104, CPAR2_107070, GLE2, CPAR2_800490, HDA1, CPAR2_209560, SNP3, CPAR2_406780, HOS2, MED22, CPAR2_202740, CPAR2_407860, SNF5, CDC54, DUO1, CPAR2_213580, CPAR2_100580, ASK1, CPAR2_201390, CPAR2_202020, SNF2, MEC1, CPAR2_600580, MAD2,
CPAR2_805780, CPAR2_105280, CPAR2_212200, TBP1, SMD3, CPAR2_107170, CTA6, CPAR2_503680, SPC34, HRT1, NUC1, RAD7, IPL1, CPAR2_201750, MED20, PRP8, CPAR2_202410, MED7, PMR1, POL32, CPAR2_700550, CPAR2_210800, CPAR2_404820, HAP3, CDC14,
MED9, CPAR2_304300, CPAR2_600670, CPAR2_700170, CPAR2_206590, SMD2, CPAR2_403790, SLA1, RPS28B, SWI4, CKA1, SKN7, NSP1, PRE6, SKP1, CPAR2_207660, CPAR2_501980, CPAR2_102180, CPAR2_208280, HHT2, NUP84, HRR25, CPAR2_303430, CPAR2_201220, PR26,
CPAR2_108740, RAD16, CPAR2_702120, CPAR2_702830, CPAR2_106230, LSM6, PDR6, MED14, CPAR2_101930, CPAR2_405120, MED10, POL30, CPAR2_504160, CPAR2_502780, CPAR2_601390, CPAR2_602780, BUR2
